Relations of Homo sapiens RAE1 in MSigDB transcription factor motif sets, through Pathway Commons

RAE1 has its expression controlled by ETS1; GABPA; GABPB2.